Organism: Caenorhabditis elegans
Source: WormBase anatomy annotations
Further genes annotated only to more specific terms: 490

Genes expressed here (3):
- ast-1 (Transcription factor ast-1): enriched, WBPaper00061340; WBPaper00061651
- C04A11.2 (uncharacterized protein): enriched, WBPaper00061340; WBPaper00061651
- F58F9.1 (uncharacterized protein): enriched, WBPaper00061340; WBPaper00061651

Genes expressed here: enriched, WBPaper00061340 (296):
unc-84, smc-4, Y37E3.30, W04A8.1, C39B5.2, M03B6.4, F19G12.1, him-10, ins-3, ced-8, enee-1, hcp-4, hcp-1, fbxb-37, ung-1, E01G4.5, Y47G6A.31, sdz-4, F40G9.6, F19B10.1, swsn-4, T27A1.2, set-1, sws-1, T14F9.2,
sptf-1, Y69A2AR.28, hrpa-1, swsn-9, C40A11.4, F33H2.3, csc-1, K02B12.2, ceh-8, riok-1, pold-2, F48E3.6, nssp-59, Y94H6A.3, fbxb-66, rsa-1, tba-6, plk-1, cpf-1, Y45G5AM.7, T04H1.5, fbxb-54, pola-1, Y41D4A.3, smu-2,
Y17D7C.6, lin-32, cyd-1, mzt-1, ZK1248.19, kle-2, fbxc-18, ham-1, hil-3, capg-2, bub-3, Y23H5A.2, C16B8.4, klp-19, frm-4, cutl-20, F54E7.9, F22E5.20, mom-5, ztf-11, kbp-1, kvs-2, T05H4.11, mcm-4, skr-19,
orc-1, cec-5, sdz-9, mdss-1, rab-10, cec-8, toe-2, fbxl-2, pri-1, mis-12, fbxb-111, sld-5, brd-1, C50F4.6, C43D7.8, bmk-1, sto-1, gfi-3, ska-3, Y71F9AL.7, mab-20, clec-113, cutl-29, Y17G9B.2, bath-38,
jbts-14, cdl-1, skr-21, ect-2, mcm-7, sas-7, fzy-1, asp-4, citk-2, C03D6.9, lipl-7, epg-8, htz-1, C27A7.5, F19G12.3, cht-1, T16A1.10, lin-35, C05G5.5, pcn-1, pif-1, F49B2.9, M110.9, cyb-1, Y64G10A.7,
lron-11, lem-3, C08F1.10, gmn-1, arrd-1, unc-39, hil-2, psf-3, fbxb-100, T23C6.4, ins-2, ttc-5, ccb-2, coel-1, ced-11, air-1, pri-2, sem-5, orc-3, F54D5.5, fbxb-105, dyf-7, fbxb-102, cdc-25.2, skpt-1,
mes-4, M01B12.4, cav-1, ZK930.6, clc-31, her-1, ctf-18, rig-5, F53H1.4, citk-1, cyb-3, air-2, clec-266, F26F4.8, ncam-1, npp-16, unc-61, tbb-4, C06E1.1, let-504, sox-2, erh-2, lin-53, let-418, knl-2,
F21D9.11, unc-86, knl-3, rabr-1, Y47D3A.1, hst-2, bub-1, ceh-32, Y46G5A.8, C24H12.1, agr-1, tpxl-1, rsa-2, gcna-1, C39E9.12, aspm-1, fbxb-18, scc-1, ral-1, cdk-4, F45E4.6, atz-1, nop-1, rfc-4, cdk-1,
tag-342, fbxb-41, ndc-80, hmg-6, C06E7.4, Y51H4A.1, ces-2, K03H1.7, E02C12.11, sdz-14, mel-28, fbxb-70, fbxb-45, F44F1.6, his-24, M01D1.12, hcp-2, nssp-75, wee-1.3, col-111, C46C11.4, gogo-1, tofu-6, ced-4, ify-1,
rif-1.1, sgo-1, thk-1, hmg-1.2, ctf-8, fbxb-42, hcp-6, lin-17, C08F1.6, chaf-1, frm-2, mix-1, sas-5, C36B1.14, aqp-6, Y71F9AL.6, cya-1, rfc-3, duxl-1, C09G4.4, shc-2, hmg-1.1, fbxc-19, fbxb-43, pup-2,
smc-3, wapl-1, spd-2, T25E12.6, C24H12.2, kbp-2, zen-4, cks-1, spdl-1, rnr-1, R04A9.7, Y27F2A.8, AH9.3, T04D1.2, C02B10.3, cye-1, crim-1, tost-1, elof-1, ceh-31, hlh-3, Y51H7C.15, rba-1, lelo-3, fbxb-8,
fbxb-44, cdt-1, div-1, vab-3, ugt-50, ceh-43, smrn-1, igcm-4, snr-3, zyg-1, fbxb-65, fbxb-10, sap-49, sdz-10, apr-1, cdh-12, Y75B8A.18, top-2, hcp-3, dex-1, igcm-3

Genes expressed here: enriched, WBPaper00061651 (92):
- aldo-1 (Fructose-bisphosphate aldolase 1)
- arrd-23 (Arrestin C-terminal-like domain-containing protein)
- C01G5.25 (uncharacterized protein)
- C05D9.4 (uncharacterized protein)
- C06C3.3 (Doublecortin domain-containing protein)
- C32D5.8 (protein-disulfide reductase)
- C44B11.6 (Ground-like domain-containing protein)
- cab-1 (Protein cab-1)
- cal-4 (EF-hand domain-containing protein)
- cat-2 (Biopterin-dependent aromatic amino acid hydroxylase family profile domain-containing protein;Tyrosine 3-monooxygenase)
- cey-1 (CSD domain-containing protein)
- cfap-20 (Cilia- and flagella-associated protein 20)
- cmd-1 (Calmodulin;EF-hand domain-containing protein)
- cnb-1 (EF-hand domain-containing protein;Protein phosphatase 2B regulatory subunit cnb-1)
- daf-7 (Dauer larva development regulatory growth factor daf-7)
- dat-1 (Sodium-dependent dopamine transporter)
- del-8 (DEgenerin Like)
- drn-1 (GTP-binding protein drn-1)
- dyf-6 (Intraflagellar transport protein 46 homolog)
- F07H5.3 (pseudo)
- F07H5.4 (pseudo)
- F07H5.5 (pseudo)
- F09E10.7 (DUF4440 domain-containing protein)
- F32B4.5 (KCTD8/12/16 H1 domain-containing protein)
- F46C5.2 (uncharacterized protein)
- F58H7.1 (Fibronectin type-III domain-containing protein)
- F59F3.6 (Potassium channel tetramerization-type BTB domain-containing protein)
- flp-33 (FMRF-Like Peptide)
- flp-5 (GAKFIRF-amide)
- flp-9 (KPSFVRF-amide 2)
- glam-3 (GLia Associated Membrane protein)
- gpc-2 (G protein gamma domain-containing protein)
- K04C2.3 (Nucleoporin;Nucleoporin NUP35)
- K07C10.3 (ncRNA)
- kin-1 (cAMP-dependent protein kinase catalytic subunit)
- lgc-58 (Ligand-Gated ion Channel)
- lin-44 (Abnormal cell lineage protein 44)
- linc-25 (ncRNA)
- lntl-1 (LIN-24 (Twenty-four) Like)
- M60.4 (MARVEL domain-containing protein)
- mcp-1 (GDP-D-glucose phosphorylase 1)
- msa-1 (uncharacterized protein)
- MTCE.7
- nlp-68 (Neuropeptide-like protein 68)
- nrsn-1 (uncharacterized protein)
- nssp-15 (uncharacterized protein)
- nssp-2 (DUF148 domain-containing protein)
- nssp-28 (UPF0506 domain-containing protein)
- nssp-73 (Activin_recp domain-containing protein)
- oaz-1 (Ornithine decarboxylase antizyme)
- osm-5 (Intraflagellar transport protein 88 homolog)
- pals-8 (Protein containing ALS2cr12 (ALS2CR12) signature)
- pcbd-1 (Putative pterin-4-alpha-carbinolamine dehydratase)
- R12G8.1 (Phorbol-ester/DAG-type domain-containing protein)
- rab-3 (Ras-related protein Rab-3)
- rabr-2 (Ras-related protein Rab-44)
- ric-4 (Synaptosomal-associated protein)
- rpl-11.2 (Large ribosomal subunit protein uL5B)
- rpl-18 (Large ribosomal subunit protein eL18)
- rpl-24 (Large ribosomal subunit protein eL24)
- rpl-37A (Large ribosomal subunit protein eL43)
- rpl-38 (Large ribosomal subunit protein eL38)
- rpl-41.2 (60S ribosomal protein L41)
- rpl-7 (Large ribosomal subunit protein uL30)
- rps-10 (Plectin/eS10 N-terminal domain-containing protein)
- rps-12 (Small ribosomal subunit protein eS12)
- rps-15 (Small ribosomal subunit protein uS19)
- rps-25 (Small ribosomal subunit protein eS25)
- rps-26 (Small ribosomal subunit protein eS26)
- rps-27A (Ubiquitin-like protein 1)
- rps-28 (Small ribosomal subunit protein eS28)
- rps-29 (Small ribosomal subunit protein uS14)
- saeg-2 (Suppressor of activated egl-4 protein 2)
- sbt-1 (Neuroendocrine protein 7B2)
- shw-1 (BTB domain-containing protein)
- snb-1 (Synaptobrevin-1)
- T10B5.4 (N-acetyltransferase domain-containing protein;aralkylamine N-acetyltransferase)
- tba-9 (Tubulin alpha chain)
- tbb-2 (Tubulin beta-2 chain)
- tbx-2 (T-box protein 2)
- tpan-1 (Antitoxin)
- tts-2 (ncRNA)
- twnk-1 (SF4 helicase domain-containing protein)
- txt-13 (transcellular chaperone signaling (x)cross tissue)
- unc-108 (Ras-related protein Rab-2)
- vha-10 (putative V-type proton ATPase subunit G)
- W03G11.4 (uncharacterized protein)
- Y102A11A.9 (HALZ domain-containing protein;Lebercilin domain-containing protein)
- Y41C4A.17 (ncRNA)
- Y53F4B.45 (ncRNA)
- Y97E10AL.1 (Protein stum homolog)
- ZK652.8 (uncharacterized protein)

Structure: ADE
Neuron class of two sensory neurons of anterior deirids, sensory receptors in lateral alae, contain dopamine.
Identifier: WBbt:0005415
Parent terms: is a dopaminergic neuron; is a deirid neuron; part of anterior deirid sensillum
Child terms with annotated genes: ADER (347); ADEL (553)
